EIF4E2
Homo sapiens, miEAA, NPInter mature

microRNAs (68):
- hsa-miR-103a-2-5p
- hsa-miR-106a-3p
- hsa-miR-106b-3p
- hsa-miR-107
- hsa-miR-1204
- hsa-miR-1207-3p
- hsa-miR-1245a
- hsa-miR-130a-3p
- hsa-miR-130b-3p
- hsa-miR-1323
- hsa-miR-135a-3p
- hsa-miR-136-3p
- hsa-miR-154-3p
- hsa-miR-181a-3p
- hsa-miR-181b-3p
- hsa-miR-181b-5p
- hsa-miR-181c-3p
- hsa-miR-181d-5p
- hsa-miR-185-3p
- hsa-miR-196b-3p
- hsa-miR-19b-1-5p
- hsa-miR-200b-3p
- hsa-miR-200c-3p
- hsa-miR-20b-3p
- hsa-miR-210-3p
- hsa-miR-216a-3p
- hsa-miR-217-5p
- hsa-miR-29a-3p
- hsa-miR-29b-2-5p
- hsa-miR-29c-3p
- hsa-miR-301a-3p
- hsa-miR-301b-3p
- hsa-miR-3065-3p
- hsa-miR-3128
- hsa-miR-326
- hsa-miR-330-3p
- hsa-miR-363-3p
- hsa-miR-3666
- hsa-miR-369-3p
- hsa-miR-370-3p
- hsa-miR-374b-3p
- hsa-miR-382-5p
- hsa-miR-421
- hsa-miR-4252
- hsa-miR-4262
- hsa-miR-4289
- hsa-miR-429
- hsa-miR-4295
- hsa-miR-4306
- hsa-miR-4458
- hsa-miR-4500
- hsa-miR-454-3p
- hsa-miR-4644
- hsa-miR-512-3p
- hsa-miR-519d-3p
- hsa-miR-526b-3p
- hsa-miR-593-3p
- hsa-miR-602
- hsa-miR-613
- hsa-miR-624-3p
- hsa-miR-664a-3p
- hsa-miR-665
- hsa-miR-670-5p
- hsa-miR-6835-3p
- hsa-miR-767-3p
- hsa-miR-875-3p
- hsa-miR-890
- hsa-miR-93-3p
